Organism: Homo sapiens
Source: miEAA, NPInter mature

microRNAs (43):
- hsa-miR-518a-3p
- hsa-miR-198
- hsa-miR-587
- hsa-miR-136-3p
- hsa-miR-3174
- hsa-miR-3183
- hsa-miR-432-3p
- hsa-miR-3170
- hsa-miR-106a-3p
- hsa-miR-1258
- hsa-miR-24-2-5p
- hsa-miR-133a-3p
- hsa-miR-93-3p
- hsa-miR-374b-3p
- hsa-miR-1253
- hsa-miR-1207-3p
- hsa-miR-193b-3p
- hsa-miR-539-5p
- hsa-miR-3161
- hsa-miR-651-5p
- hsa-miR-320d
- hsa-miR-4286
- hsa-miR-3160-3p
- hsa-miR-3125
- hsa-miR-3124-5p
- hsa-miR-20b-3p
- hsa-miR-320a-3p
- hsa-miR-636
- hsa-miR-17-3p
- hsa-miR-22-3p
- hsa-miR-133b
- hsa-miR-320c
- hsa-miR-4429
- hsa-miR-3188
- hsa-miR-3154
- hsa-miR-323a-3p
- hsa-miR-320b
- hsa-miR-627-5p
- hsa-miR-224-3p
- hsa-miR-100-3p
- hsa-miR-2861
- hsa-miR-20a-3p
- hsa-miR-1294

microRNA set: FTL
